# Abnormal Metabolism MP:0005266

Organism: Mus musculus
Source: Enrichr library MGI Mammalian Phenotype Level 4 2024
Set type: genes associated with a phenotype
Resource: http://www.informatics.jax.org/

Genes (53):
Abcg5, Adh5, Bmal1, Btbd9, Cacna1a, Clcn5, Cox7a2l, CYP2G1P, Dnm1l, Ephx2, Ethe1, Exosc2, Foxa2, Fto, Ghrhr, Ghrl, Glo1, Gpt2, Hif1a, Hip1, Htr2c, Iars1, Idua, Klf15, Lipe,
Lpin1, Mark3, Mb, Mchr1, Med1, Mgam, Mmachc, Mocos, Mpo, Nat1, Ncor2, Ndufa1, Nr1i2, Nudt12, Otc, Pask, Pcsk1, Pklr, Plin3, Pnpla2, Ppargc1b, Scd1, Slc13a5, Slc28a1, Slc35c1,
Sox17, Steap4, Vgf
